Organism: Danio rerio
Source: Alliance of Genome Resources disease annotations
Evidence codes: IEA electronic annotation

Associated genes (1):
- kif7 (kinesin family member 7): implicated via orthology, IEA based on KIF7 (Hsa)

Disease: hydrolethalus syndrome 2
A hydrolethalus syndrome that has material basis in homozygous or compound heterozygous mutation in the KIF7 gene on chromosome 15q26.1.
Identifier: DOID:0111356
Synonyms: HLS2
Parent terms: is a hydrolethalus syndrome
